# Loeys-Dietz syndrome 1

Organism: Homo sapiens
Source: GenCC gene-disease validity submissions

Genes (1):
- TGFBR1 (transforming growth factor beta receptor 1): strong (autosomal dominant, Ambry Genetics); strong (autosomal dominant, Genomics England PanelApp); strong (autosomal dominant, Labcorp Genetics (formerly Invitae)) PMID:16928994 PMID:18781618; definitive (autosomal dominant, G2P) PMID:15731757 PMID:16596670

Identifier: MONDO:0012212
